GO term: metal ion transmembrane transporter activity
Species: Arabidopsis thaliana
Database: Gene Ontology annotations
Description: Enables the transfer of metal ions from one side of a membrane to the other.
Identifier: GO:0046873
Parent terms: is a monoatomic cation transmembrane transporter activity
Child terms with annotated genes: potassium ion transmembrane transporter activity (61); sodium ion transmembrane transporter activity (15); calcium ion transmembrane transporter activity (94); magnesium ion transmembrane transporter activity (21); transition metal ion transmembrane transporter activity (74); metal cation:monoatomic cation antiporter activity (30)
Aspect: molecular function
Evidence codes: IBA biological aspect of ancestor; IDA direct assay; IEA electronic annotation; IMP mutant phenotype; NAS non-traceable author statement; TAS traceable author statement

Genes annotated directly (11):
- AT2G04620 (zinc transporter-like protein): enables, IBA
- NRAMP2 (NRAMP metal ion transporter 2): enables, NAS PMID:11500563; IEA
- NRAMP6 (NRAMP metal ion transporter 6): enables, NAS PMID:11500563; IEA
- NRAMP4 (natural resistance associated macrophage protein 4): enables, TAS PMID:11500563; IEA
- AT3G12100 (Cation efflux family protein): enables, IBA
- AT3G08650 (ZIP metal ion transporter family): enables, IEA; IBA
- ZAT (zinc transporter): enables, IDA PMID:11882948
- NRAMP3 (natural resistance-associated macrophage protein 3): enables, TAS PMID:11500563; IEA
- NRAMP5 (NRAMP metal ion transporter family protein): enables, NAS PMID:11500563; IEA
- FRD3 (MATE efflux family protein): enables, IMP PMID:8754685
- NRAMP1 (natural resistance-associated macrophage protein 1): enables, TAS PMID:11500563; IEA

Genes annotated directly: enables, IEA (30):
ZIP8, ZIP11, ZIP9, IRT1, IAR1, ZIP7, AT3G20870, MGT9, ZIP1, AT1G25520, IRT2, ZIP6, ZIP5, AT1G29830, ZIP3, AT1G29820, AT5G36290, AT2G42950, HKT1, AT4G13590, ZIP12, AT2G04305, ZIP10, EIN2, MGT6,
ZIP4, AT1G64150, ZIP2, AT1G68650, IRT3

Further genes annotated to more specific terms (195):
ACA1, ACA10, ACA11, ACA2, ACA4, ACA7, ACA8, ACA9, APC1, APC2, APC3, AT1G02260, AT1G03070, AT1G07025, AT1G07030, AT1G09575, AT1G11960, AT1G21140, AT1G29020, AT1G34470, AT1G53210, AT1G57610, AT1G60160, AT1G71900, AT1G76800,
AT2G21120, AT2G23790, AT2G30160, AT2G34020, AT2G34030, AT3G12030, AT3G22910, AT3G23870, AT3G25190, AT3G26670, AT3G43630, AT3G43660, AT3G58060, AT3G63380, AT4G02690, AT4G09640, AT4G13800, AT4G14730, AT4G15470, AT4G17580, AT4G27850, AT4G27870, AT4G31040, AT4G36820, AT4G38730,
AT5G06660, AT5G09710, AT5G09720, AT5G11960, AT5G14880, AT5G42610, AT5G47130, AT5G53010, AT5G66650, ATCHX13, ATGLR1.2, BI1, BIL4, CAX1, CAX11, CAX2, CAX3, CAX4, CAX5, CAX6, CAX9, CCC1, cemA, CHX14, CNBT1,
CNGC1, CNGC10, CNGC11, CNGC12, CNGC13, CNGC14, CNGC15, CNGC16, CNGC17, CNGC18, CNGC19, CNGC3, CNGC4, CNGC5, CNGC6, CNGC7, CNGC8, CNGC9, COPT1, COPT2, COPT3, COPT4, COPT5, COPT6, DND1,
ECA1, ECA2, ECA3, ECA4, GLR1.1, GLR1.3, GLR1.4, GLR2, GLR2.1, GLR2.2, GLR2.3, GLR2.4, GLR2.5, GLR2.6, GLR2.7, GLR2.8, GLR2.9, GLR3.3, GLR3.4, GLR3.5, GLR3.6, GLR5, GLUR2, GORK, HAK5,
HMA1, HMA2, HMA4, HMA5, IREG1, IREG2, IREG3, KAT1, KAT2, KAT3, KCO1, KCO2, KCO3, KCO5, KCO6, KEA1, KEA2, KEA3, KEA4, KEA5, KEA6, KT1, KT2, KT2/3, KT5,
KUP10, KUP11, KUP3, KUP5, KUP6, KUP7, KUP9, MCA1, MCA2, MEB1, MEB2, MGT1, MGT10, MGT2, MGT3, MGT4, MGT5, MGT7, MTP11, MTPA1, MTPA2, MTPB1, NHX1, NHX2, NHX3,
NHX4, NHX5, NHX6, NHX8, NRT1.5, OPT3, PAA1, PAA2, PEN3, RAN1, SKOR, SOS1, SPIK, TIC21, TPC1, TPK4, TRH1, VIT1, ZIF1, ZIFL1
